Gene set: GMNN
Species: Homo sapiens
Database: Enrichr library BioPlex 2017
Set type: proteins that physically interact with the named protein or belong to its complex
Resource: http://bioplex.hms.harvard.edu/

Genes (39):
- CKS1B (CDC28 protein kinase regulatory subunit 1B)
- CDK1 (cyclin dependent kinase 1)
- MSL1 (MSL complex subunit 1)
- TARBP1 (tRNA guanosine 2 -O-methyltransferase TARBP1)
- CEP192 (centrosomal protein 192)
- LOC345643
- KLHL22 (kelch like family member 22)
- CCDC146 (coiled-coil domain containing 146)
- HECTD1 (HECT domain E3 ubiquitin protein ligase 1)
- E2F5 (E2F transcription factor 5)
- HMMR (hyaluronan mediated motility receptor)
- SACK1D (scaffolding CK1 anchoring protein D)
- E2F4 (E2F transcription factor 4)
- TGIF2LY (TGFB induced factor homeobox 2 like Y-linked)
- CCNA2 (cyclin A2)
- CERK (ceramide kinase)
- MID2 (midline 2)
- C2orf68 (chromosome 2 open reading frame 68)
- STN1 (STN1 subunit of CST complex)
- NPHP3 (nephrocystin 3)
- CDT1 (chromatin licensing and DNA replication factor 1)
- TYK2 (tyrosine kinase 2)
- POTEB (POTE ankyrin domain family member B)
- MID1 (midline 1)
- HSPBP1 (HSPA (Hsp70) binding protein 1)
- CKS2 (CDC28 protein kinase regulatory subunit 2)
- CTC1 (CST telomere replication complex component 1)
- MYO5C (myosin VC)
- MTMR1 (myotubularin related protein 1)
- RUNDC3A (RUN domain containing 3A)
- ZZEF1 (zinc finger ZZ-type and EF-hand domain containing 1)
- CDK2 (cyclin dependent kinase 2)
- CDK3 (cyclin dependent kinase 3)
- BAG4 (BAG cochaperone 4)
- TFDP1 (transcription factor Dp-1)
- ZNF785 (zinc finger protein 785)
- SKP2 (S-phase kinase associated protein 2)
- PNKD (PNKD metallo-beta-lactamase domain containing)
- HSPA8 (heat shock protein family A (Hsp70) member 8)
